Organism: Homo sapiens
Source: Alliance of Genome Resources disease annotations
Evidence codes: IAGP association of genotype and phenotype

Associated genes (1):
- MARS2 (methionyl-tRNA synthetase 2, mitochondrial): implicated, IAGP

Disease: combined oxidative phosphorylation deficiency 25
A combined oxidative phosphorylation deficiency that has material basis in homozygous or compound heterozygous mutation in the MARS2 gene on chromosome 2q33.1.
Identifier: DOID:0111468
Synonyms: COMBINED OXIDATIVE PHOSPHORYLATION DEFECT TYPE 25; COXPD25
Parent terms: is a autosomal recessive disease; is a combined oxidative phosphorylation deficiency
